PMC3138369__F1
Homo sapiens, Harmonizome dataset PFOCR Pathway Figure Associations 2023

Signaling pathway for epidermal growth factor receptor (EGFR) (Pathway Figure Optical Character Recognition, )

Study: PMC3138369
Link: https://pfocr.wikipathways.org/figures/PMC3138369__F1.html
Set type: pathway

Genes (7):
EGFR GRB2 KIN MTOR PTEN SON STAT3
